Organism: Danio rerio
Source: Gene Ontology annotations
Aspect: molecular function
Evidence codes: IEA electronic annotation

Genes annotated directly (1):
- nme2b.1: enables, IEA

GO term: protein histidine kinase activity
Catalysis of the reaction: ATP + protein L-histidine = ADP + protein phospho-L-histidine.
Identifier: GO:0004673
Synonyms: histidine kinase activity; protein-histidine kinase activity
Parent terms: is a protein kinase activity; is a phosphotransferase activity, nitrogenous group as acceptor
